Relations of Homo sapiens GMFB in MSigDB transcription factor motif sets, through Pathway Commons

GMFB has its expression controlled by ARNT; ELF2; FOXO4; MYC.